FOXE3 (forkhead box E3)
Homo sapiens, ChEA3 tissue library, muscle

Content: genes co-expressed with the factor in samples of this tissue

Co-expressed genes (300):
GPAA1, ARHGAP40, SACK1G, TGFB1, GRINA, LMF2, MBOAT7, SHISA5, TMEM59L, VTCN1, AC018755.16, RHOXF1P2, ISLR, RNF26, SLC10A3, ZDHHC8, TFAP2A, PRAF2, GNB2, INAFM1, MEF2B, VASN, TMEM184B, PGLS, TMEM256-PLSCR3,
ALG3, RIPOR1, TULP2, RANGAP1, SLC75A1, CD177, BAIAP2, GABRP, DLX2, YIPF3, GALR2, MGAT5B, GATA2, NPDC1, PPDPF, ARHGDIA, CBARP, TFE3, PCGF2, MED15, KDELR1, CRTC2, CCDC85B, FOXD1, FOSL1,
NDOR1, HGS, RP11-566K11.2, SLC52A2, SF3B4, CYB5R3, RHOG, SLC35A2, ELK1, LOC440461, ZNF580, MOSPD3, KCNIP3, SCAMP4, SLC25A22, XAGE2, SHKBP1, IDUA, ACD, MTX1, FURIN, CLCF1, SRM, ATP6V0C, PROZ,
SHROOM1, PGAP6, PIEZO1, PRRX2, SLC38A12, KLF16, PIK3R2, SELENON, SCARF2, NLGN2, SH3BGRL3, CTD-2021A8.3, FBXL6, RELA, DHX34, WIZ, NCLN, AC005077.14, HMGA1, ZDHHC12, AGPAT1, THOC6, OTUD5, PUSL1, MAP1S,
FAM53A, ECEL1P2, TMEM54, MEN1, RHBDD2, FXYD5, TSPO, AP2A1, NANOS2, C17orf100, PKP3, JOSD2, TMEM115, RAVER1, TIGD3, TNK1, ENTREP3, RNPEP, GAS2L1, APC2, IL11, ZNF598, RARG, PRR30, PRKD2,
JMJD8, UBE2I, SNAI1, TSPAN4, CTU1, UPK2, RUSC1, GPR137, RIN1, REEP4, KLHL17, IER5L, SLC29A3, STX1A, SDF4, KCTD11, TMEM214, TMEM238, ATP13A1, MED29, TMEM259, PCNX3, MAEA, VGLL1, BCL3,
ADAT3, CAPN5, PRSS3, CDIPT, SCAF1, DEDD2, SPNS1, ZYX, SOX15, BET1L, HM13, IGBP1P4, TRNP1, PRKCSH, SLC1A5, DAP, PHF13, MROH6, MGAT1, LRRC15, ADISSP, APH1A, CLPTM1, ZBTB45, SNAPC2,
MXRA8, GMEB2, SAMD11, ARF5, SLC16A13, C1QTNF12, RTL8C, B3GAT3, FNDC11, DPM2, NPPC, AP5Z1, EFEMP2, LRRC8A, PLD2, PAXX, LDOC1, RPUSD1, CDH24, SMPD4, NLRP7, RTL8A, SELPLG, CRYBB2, CHST14,
TRPV4, SORBS3, ATN1, CLCN7, RHBDF1, B3GALT6, CALHM3, IMPDH1, PLPPR2, DMRTB1, MARVELD1, ABHD12, SLC25A39, CST3, LRP10, RBPJL, ZDHHC18, TRAF7, MEX3D, SIGMAR1, RBCK1, TPBG, LRFN3, CD81, SGSH,
CAPN1, KRTAP10-7, BTBD2, FBXL14, RNF185, ARSA, ZNF503, F8A2, NAGA, HMOX1, NAGLU, TEPSIN, ASB6, PIP5K1C, ADM5, ABHD14B, TMEM222, YIF1B, SLC9A1, HIRA, CRLF1, TOR4A, MESP2, CFAP410, H2AX,
UNC119B, SLC35C1, KCTD13, MEIOSIN, FAM180A, ZDHHC1, CHMP1A, SCAMP2, OVOL2, ARL2BP, RAB5C, KDF1, MAPK7, PLK5, CARMIL2, CRTAP, CFAP184, DENND6B, TMEM79, BBLN, MST1P2, STATH, CHPF, ZNF444P1, ZNRF2P1,
MAPK3, TMEM132E, FBRS, GPR108, NSMF, METRN, SAMD4B, HPS1, GRN, G6PC3, MFSD12, SF3A2, ZNF581, SMPD1, NADK, PTGER1, GPC5, SLC25A1, NANOS3, MGAT4B, NHLH1, KRTAP4-12, FAAP20, HLA-G, GALNT9
